Organism: Homo sapiens
Source: miEAA, NPInter mature

microRNAs (1):
hsa-miR-106a-3p

microRNA set: RP11-983P16.2
